Organism: Homo sapiens
Source: Harmonizome dataset GWASdb SNP-Disease Associations
Set type: disease
Association: gene-disease associations by manual GWAS curation
Measurement: genetic association by data aggregation from genome-wide association and other genetic association studies

Genes (30):
ATOH7, CDKN2B, LOC100506532, COL5A1, COL8A2, ADPRS, CHEK2, DCLK1, BCAS3, RERE, FNDC3B, RFTN1, MYPN, AKAP6, ARID3A, LRP1B, IDO2, FAM53B, TRAPPC3, ABRAXAS2, LINC00290, SCFD2, DENND2A, TSHR, RASGRF2,
SDK1, PEX14, ESRRG, PIAS2, MYH9

Gene set: open-angle glaucoma
A glaucoma characterized by optic nerve damage resulting in progressive loss of visual field and increased pressure in the eye due to trabecular blockage. (Human Disease Ontology, DOID_1067)
Link: http://jjwanglab.org/gwasdb/gwasdb2/gwasdb2/go_trait/DOID:1067
